Organism: Homo sapiens
Source: Harmonizome dataset GO Biological Process Annotations 2023
Set type: biological process
Association: gene-biological process associations from curated gene annotations
Measurement: association by literature curation

Genes (17):
APOH, CEL, F11, F12, F2, KLKB1, NRG1, PLAT, PLAU, PLAUR, PLG, SERPINE1, SERPINF2, THBD, THBS1, USF1, VTN

Gene list: regulation of fibrinolysis
Any process that modulates the frequency, rate or extent of fibrinolysis, an ongoing process that solubilizes fibrin, resulting in the removal of small blood clots. (Gene Ontology, GO_0051917)
Link: http://amigo.geneontology.org/amigo/term/GO_0051917
